# retinoic acid biosynthetic process

Organism: Mus musculus
Source: Gene Ontology annotations
Aspect: biological process
Evidence codes: IDA direct assay; IEA electronic annotation; IMP mutant phenotype; ISO sequence orthology; ISS sequence or structural similarity

The chemical reactions and pathways resulting in the biosynthesis of retinoic acid, one of the three components that makes up vitamin A.

Genes annotated directly (8):
- Aldh1a1 (aldehyde dehydrogenase family 1, subfamily A1): involved in, ISO
- Aldh1a2 (aldehyde dehydrogenase family 1, subfamily A2): involved in, ISO; IEA
- Aldh1a3 (aldehyde dehydrogenase family 1, subfamily A3): acts upstream of or within, IDA PMID:11013254; IDA PMID:11044606; IDA PMID:16241904 | involved in, IMP PMID:14623956; ISO; IEA
- Aox1 (aldehyde oxidase 1): involved in, IDA PMID:10190983
- Dhrs3 (dehydrogenase/reductase 3): involved in, ISS; IEA; ISO
- Dhrs9 (dehydrogenase/reductase 9): involved in, ISO; IEA
- Rbp1 (retinol binding protein 1, cellular): involved in, IEA
- Rdh10 (retinol dehydrogenase 10 (all-trans)): acts upstream of or within, IMP PMID:17473173

Further genes annotated to more specific terms (5):
- Cyp1a1 (cytochrome P450, family 1, subfamily a, polypeptide 1)
- Aldh1a7 (aldehyde dehydrogenase family 1, subfamily A7)
- Rdh16 (retinol dehydrogenase 16)
- Rdh9 (retinol dehydrogenase 9)
- Aldh8a1 (aldehyde dehydrogenase 8 family, member A1)

Identifier: GO:0002138
Synonyms: retinoic acid anabolic process; retinoic acid biosynthesis
Parent terms: is a diterpenoid biosynthetic process; is a retinoic acid metabolic process; is a monocarboxylic acid biosynthetic process
Child terms with annotated genes: 9-cis-retinoic acid biosynthetic process (9)
